# Lumbar Hyperlordosis

Organism: Homo sapiens
Source: Harmonizome dataset DisGeNET Gene-Disease Associations
Set type: disease
Association: gene-disease associations curated from genetic association studies
Measurement: genetic association by data aggregation from genome-wide association and other genetic association studies

An abnormal accentuation of the inward curvature of the spine in the lumbar region. (Human Phenotype Ontology, HP_0002938)

Genes (88):
ACAN ACP5 ACTA1 ADAMTS10 ALDH18A1 ALG14 ALG2 ALX3 AMH APH1A AR ARID1B ARSB ARSD BCOR BGN CALR CD38 CD6 CHST3 CLCF1 CLCN1 CNTN3 COL11A2 COL2A1
COL6A2 COMP DAG1 DDRGK1 DPAGT1 DYM FBN1 FGFR3 FKRP FTH1 FUCA1 GFPT1 GMNN GMPPB HACE1 HSPG2 IGFBP7 IHH IL6 LBP LMNA LPA MATN3 MED12 MFN2
MOCOS MYH7 MYPN NAA10 NPR2 NSDHL PCGF2 PIEZO2 PLEC POMGNT1 POMK POMT1 POMT2 PRMT7 RAB3GAP2 RYR1 SELENON SFPQ SGCG SHOX SLC26A2 SMARCAL1 SMCP SMS SON
SOX5 TNF TONSL TP63 TPM2 TPM3 TRAPPC2 TRIM21 VCP VPS13B XYLT1 ZBTB12 ZC4H2

Link: https://www.disgenet.org/browser/0/1/0/C1184923
